# amino sugar metabolic process

Organism: Homo sapiens
Source: Harmonizome dataset GO Biological Process Annotations 2015
Set type: biological process

The chemical reactions and pathways involving any amino sugar, sugars containing an amino group in place of a hydroxyl group. (Gene Ontology, GO_0006040)

Genes (38):
AMDHD2, B4GALNT2, CHI3L1, CHI3L2, CHIA, CHID1, CHIT1, CHST2, CHST4, CHST5, CHST6, CHST7, CMAS, CSGALNACT1, CTBS, DPAGT1, EXTL2, FN3K, GFPT1, GFPT2, GNE, GNPDA1, GNPDA2, GNPNAT1, LARGE1,
MGAT1, NAGK, NANP, NPL, OGA, OVGP1, PGM3, RENBP, SLC35A3, ST3GAL1, ST3GAL2, ST6GAL1, UAP1

Link: http://amigo.geneontology.org/amigo/term/GO:0006040
